# synostosis

Organism: Homo sapiens
Source: Harmonizome dataset DISEASES Curated Gene-Disease Association Evidence Scores
Set type: disease
Association: gene-disease associations by integrating evidence from manual literature curation
Measurement: association by literature curation

A dysostosis that results_in abnormal fusing of adjacent bones. (Human Disease Ontology, DOID_11971)

Genes (20):
FREM1 TCF12 IL11RA MSX2 CD96 RECQL4 SKI TGFBR1 FGFR2 MEGF8 GLI3 CYP26B1 FGFR1 ALX4 ERF FGFR3 ASXL1 RAB23 POR TWIST1
